Organism: Bos taurus
Source: Gene Ontology annotations
Aspect: molecular function
Evidence codes: IBA biological aspect of ancestor; IEA electronic annotation; ISS sequence or structural similarity

Genes annotated directly (5):
- ZFYVE1 (zinc finger FYVE-type containing 1): enables, IBA
- PLEKHA1 (pleckstrin homology domain containing A1): enables, IBA; IEA
- NCF1 (neutrophil cytosolic factor 1): enables, IEA; ISS
- PLEKHA2 (pleckstrin homology domain containing A2): enables, IBA; IEA
- PLEKHA4 (pleckstrin homology domain containing A4): enables, IBA; IEA

Genes annotated directly: enables, IEA (11):
DAPP1, RAG2, AKT1, ARAP3, MAPKAP1, RS1, PHLDA3, MYO1G, COMMD1, PLEK2, PLEK

GO term: phosphatidylinositol-3,4-bisphosphate binding
Binding to phosphatidylinositol-3,4-bisphosphate, a derivative of phosphatidylinositol in which the inositol ring is phosphorylated at the 3' and 4' positions.
Identifier: GO:0043325
Parent terms: is a phosphatidylinositol bisphosphate binding
